Organism: Mus musculus
Source: Enrichr library MGI Mammalian Phenotype 2017
Set type: genes associated with a phenotype

Genes (119):
Prkaca, Zbtb16, Catsper1, Meig1, Odf1, Sh2b1, Fshr, Smcp, Hspa4, Ophn1, Prnd, Ros1, TCTE3, Adam2, Eno4, Oprm1, Neurl1a, Gmcl1, Pip5k1a, Taf7l, Adad1, Spag9, Cplx1, Fshb, Tnp1,
Cnot7, Ap1g1, Nxf2, Spata6, Insl6, Sox8, Ttll5, Slirp, Trip13, Lgr4, Hmgb2, Iqcg, Slc26a4, Serpina5, Cdk16, Cyp19a1, Bscl2, Apob, Mak, Cstf2t, Tekt2, Pgk2, Ccnyl1, Taf4b, Adcy10,
Elk1, Gopc, Baz1a, Inpp5b, Chrna7, Smpd1, Tnp2, Fhl5, Esr1, Tmf1, Dnaja1, Hspa4l, Pick1, Ephb6, Dnah1, Adgrg2, Map3k4, Gapdhs, Sirt1, Kdm3a, Kit, Aspm, Pla2g6, Trpv6, Tekt4,
Rxrb, Slc26a8, Cst3, Odf2, Agtpbp1, Fkbp4, Insl5, Ube2b, Ing2, Npepps, Rapgef6, Cadm1, Cyp17a1, Tex19.1, Atp1a4, Brwd1, Exo1, Ldhc, Chd5, Foxn1, THUMPD3-AS1, Atat1, Best1, Ube2j1, Cftr,
Etv5, Smap2, Strbp, Cd59a, Septin4, Jund, Katnb1, Lrp8, Osbp2, Prss21, Adcy3, Psme4, Rabl2, Mns1, Pltp, Kcnu1, Plp1, Atp2b4, Taldo1

Gene set: MP:0002675 asthenozoospermia
